PROSTRATIN
Homo sapiens, Probes & Drugs

Targets (11):
- PRKCA (protein kinase C alpha): biochemical pActivity 6.04; cellular pActivity 6.54
- PRKCB (protein kinase C beta): biochemical pActivity 6.04; cellular pActivity 6.54
- PRKCD (protein kinase C delta): biochemical pActivity 6.04; cellular pActivity 6.54
- PRKCE (protein kinase C epsilon): biochemical pActivity 6.04; cellular pActivity 6.54
- PRKCG (protein kinase C gamma): biochemical pActivity 7.66
- PRKCH (protein kinase C eta): biochemical pActivity 6.04; cellular pActivity 6.54
- PRKCI (protein kinase C iota): biochemical pActivity 6.04; cellular pActivity 6.54
- PRKCQ (protein kinase C theta): biochemical pActivity 6.04; cellular pActivity 6.54
- PRKCZ (protein kinase C zeta): biochemical pActivity 6.04; cellular pActivity 6.54
- PRKD1 (protein kinase D1): biochemical pActivity 6.04; cellular pActivity 6.54
- PRKD3 (protein kinase D3): biochemical pActivity 6.04; cellular pActivity 6.54
